Disease: sensory peripheral neuropathy
Species: Homo sapiens
Database: Alliance of Genome Resources disease annotations
Description: A neuropathy that involves damage to sensory nerves of the peripheral nervous system.
Identifier: DOID:2491
Synonyms: sensory neuropathy
Parent terms: is a polyneuropathy; is a neuropathy
Evidence codes: IEA electronic annotation

Associated genes (6):
- BACE1 (beta-secretase 1): marker via orthology, IEA based on Bace1 (Rno)
- CCT5 (chaperonin containing TCP1 subunit 5): implicated via orthology, IEA based on CCT5 (Dme)
- CCT7 (chaperonin containing TCP1 subunit 7): implicated via orthology, IEA based on CCT7 (Dme)
- HARS1 (histidyl-tRNA synthetase 1): implicated via orthology, IEA based on hars-1 (Cel)
- HARS2 (histidyl-tRNA synthetase 2, mitochondrial): implicated via orthology, IEA based on hars-1 (Cel)
- MIR15B (microRNA 15b): marker via orthology, IEA based on Mir15b (Rno)
